Ketorolac Action Pathway
Mus musculus, SMPDB, Enrichment Map gene sets

Identifier: SMP0000098
Note: members projected from human orthologs

Genes (28):
Alox8, Ltc4s, Alox5, Cbr1, Cyp2u1, Ptgs2, Cyp2e1, Cyp4f18, Ptgds, Alox12, Cyp4f15, Cyp4f17, Cyp4a32, Gpx1, Ptgis, Alox15, Cyp2c65, Ptgs1, Prxl2b, Ptges, Tbxas1, Cyp2j6, Cyp2b10, Alox12b, Ggt1,
Akr1c18, Lta4h, Ephx2
